RNF165
Homo sapiens, miEAA, NPInter mature

microRNAs (5):
hsa-miR-141-3p, hsa-miR-548o-3p, hsa-miR-1323, hsa-miR-200a-3p, hsa-miR-1972
